mitochondrial ATP-gated potassium channel activity (GO:0062156)
Homo sapiens, miEAA, GO Annotations indirect mature

microRNAs (1):
- hsa-miR-18a-3p
